Structure: 2nd branchial arch epithelium
Species: Mus musculus
Database: Alliance of Genome Resources curated wild-type expression
Identifier: EMAPA:16882
Parent terms: is a branchial arch epithelium; part of 2nd branchial arch
Aspect: anatomical structure

Genes expressed here (4):
- Fgf10 (fibroblast growth factor 10): (TS17, RNA in situ) PMID:24167707
- Fgf8 (fibroblast growth factor 8): (TS17, RNA in situ) PMID:12412017
- Hoxa2 (homeobox A2): (TS17, RNA in situ) PMID:12412017
- Map3k5 (mitogen-activated protein kinase kinase kinase 5): (TS17, RNA in situ) PMID:17602894
